Organism: Mus musculus (genes given as human orthologs)
Source: Harmonizome dataset MPO Gene-Phenotype Associations
Set type: phenotype
Association: gene-phenotype associations from phenotyping studies of knockout mice
Measurement: association by various assays depending on phenotype

Genes (17):
ACTA2, ADRA1A, ADRA1B, APEX1, ARHGEF12, ASIC2, ATP2B4, CAV1, FGF2, IL10, KCNA5, MYH11, NCF1, P2RY6, REN, SMTN, SMTNL1

Set: decreased vasoconstriction
reduced ability to constrict the nonstriated, involuntary muscle tissue of the blood vessels (Mammalian Phenotype Ontology, MP_0003026)
Link: http://www.informatics.jax.org/searches/Phat.cgi?id=MP:0003026
